# Cancer Stem cell:Colon

Organism: Homo sapiens
Source: Enrichr library CellMarker Augmented 2021
Set type: marker genes of a cell type
Resource: http://biocc.hrbmu.edu.cn/CellMarker/

Genes (14):
ABCG2, ALCAM, ALDH1A1, BMI1, CD24, CD44, CEACAM6, DCLK1, FLOT2, LGR5, NANOG, NES, POU5F1, PROM1
